# normal actin cortical patch localization during mitotic interphase

Organism: Schizosaccharomyces pombe
Source: PomBase single-locus phenotype annotations

A cellular process phenotype observed in the vegetative growth phase of the life cycle in which actin cortical patch localization is normal (i.e. indistinguishable from wild type) during interphase of the mitotic cell cycle. Cortical patches are normally present at both old and new ends of the cell.

Genes whose perturbation gives this phenotype (6):
- cdc12 (cytokinetic formin Cdc12): cdc12-299 (amino_acid_deletion_and_mutation, Not assayed or wild type, microscopy) PMID:8834798
- cdc15 (F-BAR domain protein Cdc15): cdc15-287 (amino_acid_mutation, Not assayed or wild type, microscopy) PMID:8834798
- end4 (clathrin adaptor End4): end4delta (deletion, microscopy) PMID:15827087
- mob1 (Sid2-Mob1 kinase complex regulatory subunit Mob1): mob1delta (deletion, microscopy) PMID:10769201
- rga4 (Rho-type GTPase-activating protein Rga4): rga4delta (deletion, microscopy) PMID:18328707
- rho2 (Rho family GTPase Rho2): rho2-C197S (amino_acid_mutation, Not assayed or wild type, microscopy) PMID:9405296

Identifier: FYPO:0002424
Synonyms: normal actin cortical patch localisation during mitotic interphase; normal actin cortical patch localization during mitotic interphase during vegetative growth; normal actin patch localization during mitotic interphase; normal F-actin patch localization during mitotic interphase
Parent terms: is a normal actin cortical patch localization
